Organism: Homo sapiens
Source: ChEA3 tissue library, ovary
Content: genes co-expressed with the factor in samples of this tissue

Co-expressed genes (300):
TREH, MTHFD2P1, TAS2R43, POLR3GP1, ATF4P3, CTD-2102P23.1, FBXO25, SYN3, LYPD5, HNRNPA1P53, FAM9A, TEX9, KBTBD12, ZNF660, OR4A48P, SUCLG2P4, ENPP7P12, RP11-456J20.1, ERLEC1P1, MTND1P8, RP11-490H24.5, FES, MEIG1, ZNF613, RP5-1132H15.3,
GRIP2, RPL23AP34, RP11-312J18.5, RP3-347M6.2, RP11-145E5.5, RP11-655B23.1, BAIAP2L1, RP11-249L21.4, RP11-486O13.3, AZU1P1, NDE1P2, PLA2G2C, IGHV3-25, CARD8, GNPDA2, OR7E111P, DCAF1, TRIM63, MTND5P27, RPL12P30, C1DP4, AC000374.1, CFAP144P2, GPR101, TRAF6P1,
PGAM1P9, PGAM1P12, RP11-46B11.2, RPS10P20, MTCO1P11, CARM1LP, FBXL2, PRDX2P2, RPL7AP73, PEX5L, RP11-341G5.2, RP11-603B24.1, NDUFAF4P1, ANGEL2, AL356585.1, AL356585.2, RP11-485M7.1, BDH2P1, GRAMD4P7, RNF138P1, RPAP1, AL365273.1, RP11-369G6.2, FNBP4, IGLL3P,
RPL5P13, TBX19, GJD2, AC010240.2, PGAM1P10, MTMR12, GCNT1P1, NAV3, KDM3A, RP11-77K12.7, CSNK1G3, CHCHD3, FTLP14, SLC4A5, GAPDHP47, FBXW12, RP11-562A8.1, BNIP3P27, SIRPD, PHB1P5, GPR83, GABRA2, MSNP1, ABHD1, ZNF418,
GEMIN8P4, ASMT, RP11-52B19.10, DDX11L9, LINC00680, COG7, BNIP3P37, SOWAHD, ADGRB3, SIRT2, RP11-757G14.3, PLAA, RP11-113A11.1, RP11-1099M24.7, RP11-1G11.2, FAR2P2, AC067945.3, RP11-175P13.3, VPS33A, RP11-464D20.2, RP11-386M24.4, RP11-10L12.2, RP11-631M6.2, RP11-252O18.3, TAS2R64P,
MYL4, TLK1, GU182352.1, RP11-124D2.7, COL6A4P2, RP11-409C19.2, RBM28, ATAT1, RP11-570L14.1, CBX1P2, RP11-325E14.5, RP11-455G16.1, CAV3, PRPF39, TAL1, RP13-582O9.6, GAPDHP70, TMCO5B, PCBD2, NDUFA5P11, ZNF705D, NPAP1P2, RP11-266I3.1, RP11-229P13.27, BDP1,
PTPN18, ENTPD4, RP11-341N2.5, LL0XNC01-116E7.5, PDILT, SLC4A1, NUDT7, HSP90AB4P, RP1-95L4.2, ZNF615, MAP1LC3BP1, APOBEC3D, SLC7A9, RP11-446E24.4, DCLRE1C, RP11-43F13.1, MFAP3, RP11-354K4.1, PNLIPP1, RP1-232L22__B.1, RP11-797H7.1, LILRB4, USP17L15, TBC1D3, ZNF85,
NUP160, MDS2, ASB11, SENP6, LL0XNC01-16G2.1, RP4-775C13.1, CEP57L1, SMAP2, PLXDC1, LETM2, SMARCAL1, KLF4P1, KARS1P3, PGAM1P6, PDE6A, ZNF141, CDC73, TGFBR3, FAM177A1, RP11-134E15.2, RP11-1223D19.2, PTMAP4, LSMEM1, FABP5P11, GAPDHP38,
VSX1, CCSER1, AC092798.2, DRC11, LILRB5, RP11-474D14.2, CDHR3, RP11-686D22.7, MTCO1P25, TUT7, AC139103.1, KIAA0408, CACNG8, SPARCL1, C9orf78, RPS3AP33, CELP, GOT2, GABRB2, PLA2G6, RP11-163E9.2, MYOCD, ACVRL1, PALM2AKAP2, TTLL9,
SETP21, CTD-2248H3.1, AHCYP7, EFHD2, LST1, RP11-568J23.1, ZSCAN4, MTCO1P18, UTY, ZNF676, MTCO1P55, HERC5, LRRC19, CTD-3006G17.2, RP11-261C10.8, SLC25A45, POM121L14P, GGT8P, DNAJC30, THRAP3, PCDHB1, POLR3D, ZNF544, MSS51, APOBEC3C,
AC009060.2, GLIPR1L2, RP11-635O16.1, STAG3L5P, TBC1D3C, PNMA5, RP11-1396O13.2, ITK, OR51G2, KIF4B, FAM8A6P, HMGCLL1, BTBD10P1, SPP2, RP11-788M5.3, DUX4L51, ZNF835, MRPL45P1, DSTNP4, NADK2, IGHV4-34, AC005255.6, ACE3P, NRP1, ANKRD7,
TRIM7, FLI1, ZNF235, RP13-75G22.1, GRK4, KIR2DL1, SCIMP, PTTG2, KRT18P57, RP11-206P5.1, IGBP1P3, AC112198.1, NAT8B, CTD-2057J6.2, SLC60A2P1, PNPLA8, TNPO1P3, RP11-47I22.4, OR10AB1P, CD177P1, RAC1P6, CNOT7P2, TTF1, SSUH2, SPATA7

Transcription factor: ZMAT1 (zinc finger matrin-type 1)
